Organism: Homo sapiens
Source: DSigDB
Evidence: Therapeutic Target Database

Inhibitor (7):
DRD1 DRD3 DRD4 HTR1A HTR2A HTR6 HTR7

Antagonist (1):
DRD4

Compound: L-745870
